# negative regulation of telomeric D-loop disassembly

Organism: Rattus norvegicus
Source: Gene Ontology annotations
Aspect: biological process
Evidence codes: IBA biological aspect of ancestor; IEA electronic annotation; ISO sequence orthology

Any process that stops, prevents or reduces the frequency, rate or extent of telomeric D-loop disassembly.

Genes annotated directly (2):
- Terf1 (telomeric repeat binding factor 1): involved in, ISO
- Terf2 (telomeric repeat binding factor 2): involved in, IBA; IEA; ISO

Identifier: GO:1905839
Synonyms: down regulation of telomeric D-loop disassembly; down-regulation of telomeric D-loop disassembly; downregulation of telomeric D-loop disassembly
Parent terms: is a negative regulation of telomeric loop disassembly; is a regulation of telomeric D-loop disassembly
Regulates: negatively regulates telomeric D-loop disassembly
